Organism: Macaca mulatta
Source: Gene Ontology annotations
Aspect: biological process
Evidence codes: IEA electronic annotation

Genes annotated directly: involved in, IEA (6):
ALOX5, CYP2J2, CYP2S1, DAGLB, PTGIS, TBXAS1

Further genes annotated to more specific terms (71):
- A0A1D5QRA2
- A0A5F7ZH34
- A0A5F7ZNA4
- ABCC10 (ATP binding cassette subfamily C member 10)
- ACOX1 (acyl-CoA oxidase 1)
- AKR1C2 (aldo-keto reductase family 1, member C2)
- ALOX12 (arachidonate 12-lipoxygenase, 12S type)
- ALOX12B (arachidonate 12-lipoxygenase, 12R type)
- ALOX15 (arachidonate 15-lipoxygenase)
- ALOX5AP (arachidonate 5-lipoxygenase activating protein)
- ALOXE3 (arachidonate lipoxygenase 3)
- CD74 (CD74 molecule)
- CES2 (carboxylesterase 2)
- CTHRC1 (collagen triple helix repeat containing 1)
- CYP1B1 (cytochrome P450 family 1 subfamily B member 1)
- CYP2A23 (cytochrome P450, family 2, subfamily A, polypeptide 23)
- CYP2A24 (cytochrome P450, family 2, subfamily A, polypeptide 24)
- CYP2A29 (cytochrome P450 family 2 subfamily A member 29)
- CYP2B6 (cytochrome P450 family 2 subfamily B member 6)
- CYP2C18 (cytochrome P450 family 2 subfamily C member 18)
- CYP2C19 (cytochrome P450 family 2 subfamily C member 19)
- CYP2C76 (cytochrome P450 family 2 subfamily C member 76)
- CYP2C8 (cytochrome P450 family 2 subfamily C member 8)
- CYP2D6 (cytochrome P450 family 2 subfamily D member 6)
- CYP2E1 (cytochrome P450 family 2 subfamily E member 1)
- CYP2G2 (cytochrome P450 family 2 subfamily G member 2)
- CYP2U1 (cytochrome P450 family 2 subfamily U member 1)
- CYP4A11 (cytochrome P450 family 4 subfamily A member 11)
- CYP4A45 (cytochrome P450 family 4 subfamily A member 45)
- CYP4F11 (cytochrome P450 family 4 subfamily F member 11)
- CYP4F8 (cytochrome P450 family 4 subfamily F member 8)
- DAGLA (diacylglycerol lipase alpha)
- DPEP1 (dipeptidase 1)
- DPEP2 (dipeptidase 2)
- DPEP3 (dipeptidase 3)
- EPHX1 (epoxide hydrolase 1)
- F6Z1B3
- F7BC73
- GPX1 (glutathione peroxidase 1)
- GPX4 (glutathione peroxidase 4)
- GSTP1 (glutathione S-transferase pi 1)
- HPGD (15-hydroxyprostaglandin dehydrogenase)
- HPGDS (hematopoietic prostaglandin D synthase)
- LOC114675607
- LOC678688 (cytochrome P450 family 2 subfamily E member 1)
- LOC678691 (cytochrome P450 family 2 subfamily D member 6)
- LOC711440 (aldo-keto reductase family 1 member C3)
- LOC711690 (prostaglandin reductase 1)
- LOC713683 (polyunsaturated fatty acid (12S)/(13S)-lipoxygenase, epidermal-type-like)
- LOC717517 (group 10 secretory phospholipase A2)
- LOC719317 (cytochrome P450 4F2)
- LOC720345 (glutathione hydrolase 5 proenzyme)
- LTA4H (leukotriene A4 hydrolase)
- LTC4S (leukotriene C4 synthase)
- MGLL (monoglyceride lipase)
- MGST2 (microsomal glutathione S-transferase 2)
- MGST3 (microsomal glutathione S-transferase 3)
- PLA2G4A (phospholipase A2 group IVA)
- PLA2G5 (phospholipase A2 group V)
- PNPLA8 (patatin like phospholipase domain containing 8)
- PRG3 (proteoglycan 3, pro eosinophil major basic protein 2)
- PRXL2B (peroxiredoxin like 2B)
- PTGDS (prostaglandin D2 synthase)
- PTGES (prostaglandin E synthase)
- PTGES2 (prostaglandin E synthase 2)
- PTGES3 (prostaglandin E synthase 3)
- PTGR2 (prostaglandin reductase 2)
- PTGR3 (prostaglandin reductase 3)
- PTGS1 (prostaglandin-endoperoxide synthase 1)
- PTGS2 (prostaglandin-endoperoxide synthase 2)
- TNFRSF1A (TNF receptor superfamily member 1A)

GO term: icosanoid metabolic process
The chemical reactions and pathways involving icosanoids, any of a group of C20 polyunsaturated fatty acids.
Identifier: GO:0006690
Synonyms: eicosanoid metabolic process; eicosanoid metabolism; icosanoid metabolism
Parent terms: is a carboxylic acid metabolic process
Child terms with annotated genes: leukotriene metabolic process (18); prostanoid metabolic process (29); arachidonate metabolic process (49); lipoxygenase pathway (8); icosanoid biosynthetic process (27)
